Organism: Saccharomyces cerevisiae S288C
Source: Gene Ontology annotations
Aspect: biological process
Evidence codes: IBA biological aspect of ancestor; IEA electronic annotation; IGI genetic interaction; IMP mutant phenotype

Genes annotated directly (7):
- ALY1 (Aly1p): acts upstream of or within, IGI with PMA1 PMID:38248315
- ALY2 (Aly2p): acts upstream of or within, IGI with PMA1 PMID:38248315
- PFK1 (6-phosphofructokinase subunit alpha): involved in, IMP PMID:24860096; IEA
- PFK2 (6-phosphofructokinase subunit beta): involved in, IMP PMID:24860096; IEA
- PMA1 (H(+)-exporting P2-type ATPase PMA1): involved in, IBA
- PMA2 (H(+)-exporting P2-type ATPase PMA2): involved in, IBA
- YHC3 (amino acid transporter YHC3): involved in, IMP PMID:10191121; IMP PMID:10319861; IMP PMID:16423829

Further genes annotated to more specific terms (28):
VMA22 VMA13 VMA7 VMA6 RAV1 VPS45 VMA5 VMA11 VPS3 VMA3 VMA1 VMA9 VMA10 SKP1 DBF2 VPH2 STV1 RAV2 VMA8 MEH1 VMA4 RRG1 VMA2 YPR170W-B VOA1
VPH1 VMA16 NHX1

GO term: regulation of intracellular pH
Any process that modulates the internal pH of a cell, corresponding to a change in hydrogen ion concentration.
Identifier: GO:0051453
Synonyms: cell pH regulation; cellular hydrogen ion homeostasis; cellular pH regulation; pH regulation in cell; proton homeostasis; regulation of cell pH
Parent terms: is a regulation of pH; is a intracellular monoatomic cation homeostasis; is a regulation of biological quality
Child terms with annotated genes: intracellular pH reduction (29)
